Gene set: AG 490
Species: Homo sapiens
Database: Harmonizome dataset DGIdb Drug Targets 2026
Link: https://dgidb.org/results?searchType=drug&searchTerms=AG 490
Set type: drug
Association: protein-drug associations by data aggregation and curation
Measurement: association by data aggregation

Genes (15):
- HSPA5 (heat shock protein family A (Hsp70) member 5)
- JAK2 (Janus kinase 2)
- HIF1A (hypoxia inducible factor 1 subunit alpha)
- RECQL (RecQ like helicase)
- POLH (DNA polymerase eta)
- CBX1 (chromobox 1)
- EGFR (epidermal growth factor receptor)
- KDM4E (lysine demethylase 4E)
- BAZ2B (bromodomain adjacent to zinc finger domain 2B)
- KCNH2 (potassium voltage-gated channel subfamily H member 2)
- HSD17B10 (hydroxysteroid 17-beta dehydrogenase 10)
- GMNN (geminin DNA replication inhibitor)
- CYP1A2 (cytochrome P450 family 1 subfamily A member 2)
- EHMT2 (euchromatic histone lysine methyltransferase 2)
- CYP3A4 (cytochrome P450 family 3 subfamily A member 4)
